Organism: Homo sapiens
Source: CellMarker 2.0
Tissue: Skin
Condition: normal

Marker genes (7):
- E-cadherin: experiment (PMID 30179601)
- ITGA6 (integrin subunit alpha 6): experiment (PMID 30179601)
- KRT1 (keratin 1): experiment (PMID 33958582)
- KRT10 (keratin 10): experiment (PMID 33958582)
- KRT14 (keratin 14): experiment (PMID 33958582)
- LEF1 (lymphoid enhancer binding factor 1): experiment (PMID 32494013)
- WNT6 (Wnt family member 6): experiment (PMID 32494013)

Cell type: Epidermal cell, Skin
Cell Ontology: CL:0000362
Papers: Lineage Identity and Location within the Dermis Determine the Function of Papillary and Reticular Fibroblasts in Human Skin. The Journal of investigative dermatology 2019 (PMID 30179601) | Hair-bearing human skin generated entirely from pluripotent stem cells. Nature 2020 (PMID 32494013) | Single cell transcriptional zonation of human psoriasis skin identifies an alternative immunoregulatory axis conducted by skin resident cells. Cell death & disease 2021 (PMID 33958582)
